dense core granule exocytosis
Drosophila melanogaster, Gene Ontology annotations

The secretion of molecules (e.g. neuropeptides, insulin-related peptides or neuromodulators such as serotonin and dopamine) contained within a membrane-bounced dense core granule by fusion of the granule with the plasma membrane of a cell in response to increased cytosolic calcium levels.

Identifier: GO:1990504
Synonyms: dense core vesicle exocytosis
Parent terms: is a calcium-ion regulated exocytosis; is a dense core granule localization; is a establishment of vesicle localization
Child terms with annotated genes: dense core granule priming (1); neuronal dense core vesicle exocytosis (2)
Aspect: biological process
Evidence codes: IEA electronic annotation

Genes annotated directly (1):
- Cadps (Calcium-dependent secretion activator): involved in, IEA

Further genes annotated to more specific terms (3):
Rop, shi, unc-13
